# cartilage condensation

Organism: Homo sapiens
Source: miEAA, miRPathDB GO Biological process mature

microRNAs (4):
- hsa-miR-199a-5p
- hsa-miR-205-5p
- hsa-miR-4278
- hsa-miR-451a
